Organism: Xenopus laevis
Source: Gene Ontology annotations
Aspect: biological process
Evidence codes: IDA direct assay; IEA electronic annotation; IEP expression pattern; IMP mutant phenotype; TAS traceable author statement

Genes annotated directly (9):
- smurf1.L (SMAD specific E3 ubiquitin protein ligase 1 L homeolog): acts upstream of or within, TAS PMID:10458166; IEA
- foxb1.S (forkhead box B1 S homeolog): acts upstream of or within, IEP PMID:11404077
- pcdh7.L (protocadherin 7 L homeolog): acts upstream of or within, IDA PMID:9512415
- smurf2.S (SMAD specific E3 ubiquitin protein ligase 2 S homeolog): acts upstream of or within, IEA
- smurf1.S (SMAD specific E3 ubiquitin protein ligase 1 S homeolog): acts upstream of or within, IEA
- foxi3.2.S (forkhead box I3, gene 2 S homeolog): acts upstream of or within, IMP PMID:16079156
- foxi3.2.L (forkhead box I3, gene 2 L homeolog): acts upstream of or within, IMP PMID:16079156
- foxd1.L (forkhead box D1 L homeolog): acts upstream of or within, IMP PMID:10096060; IMP PMID:9811586
- amer2.S (APC membrane recruitment protein 2 S homeolog): acts upstream of or within, IMP PMID:22128170

Further genes annotated to more specific terms (1):
- lhx1.L (LIM homeobox 1 L homeolog)

GO term: ectoderm development
The process whose specific outcome is the progression of the ectoderm over time, from its formation to the mature structure. In animal embryos, the ectoderm is the outer germ layer of the embryo, formed during gastrulation.
Identifier: GO:0007398
Parent terms: is a tissue development; is a animal gross anatomical part developmental process
Child terms with annotated genes: ectoderm formation (1)
